Organism: Homo sapiens
Source: DSigDB
Evidence: text mining of abstracts

Genes named with it (3):
- CYP2C8 (cytochrome P450 family 2 subfamily C member 8): PMID 21385322, 21385322, 24518395, 20925579, 19912165, 19912165
- MINDY3 (MINDY lysine 48 deubiquitinase 3): PMID 20118557, 20463789, 20868340, 20350146, 22428291, 22419858
- RHO (rhodopsin): PMID 21174598, 19706018, 24059033, 19733652, 23530946, 24065919

Compound: timolol
